DAN-G
Homo sapiens, Harmonizome dataset Klijn et al., Nat. Biotechnol., 2015 Cell Line Gene Expression Profiles

Set type: cell line
Association: gene-cell line associations by differential expression of gene across cell lines
Measurement: gene expression by RNA-seq

High expression (689):
PINX1 MTMR9 LETM2 SOX7 IMPDH1 RECQL PYROXD1 ADCY3 NEIL2 GOLT1B USB1 WASL ANKRD11 PITPNM2 PAK6 LOC100131262 PLEKHA5 PLXNA1 CMAS FERMT3 FDFT1 AEBP2 NEK11 NOL6 NECTIN1
GRK5 ANXA1 FOXK1 PLEKHN1 PERM1 NSD3 LRRC8A UBE2H MARK2 RBM28 ESAM CDC42EP2 NAA35 GIT1 EIF4EBP1 RAB11FIP1 BAG4 RAB43 FBXL18 GRIN2D DOCK4 ACOT11 ATP13A2 ZDHHC13 DOCK6
BMAL2 MRPS35 MRPS2 ADGRF3 CFAP157 SF1 ITPR3 TNPO3 RIPOR1 DOCK9 FSCN1 OXA1L PPFIBP1 BICD2 NFRKB EPHB4 LSM1 SLC2A6 PLCB3 MTMR11 ITSN2 ACER3 FAM151A TMX2-CTNND1 PLPBP
PHF2 CTNND1 APLN IPPK NAGS GRB10 GRHL3 PPL ASH2L PLEKHG5 PRDM10 AP1B1 KLHL42 SURF6 SUSD2 DUS4L SNAPC4 EIF4H EFNB1 L3MBTL3 BRF2 STK40 PDE2A UBAP2 FKBP1A-SDCBP2
PDGFB TICAM1 OSTF1 GATAD2A GCC1 PTK6 BCR RALA ADCY4 DDHD2 SULF2 PLPP5 BATF2 SND1 UPF1 FGFR1OP2 SLC8B1 MLKL DPP9-AS1 SLC22A20P ZNF488 METTL2B AMOTL1 RIGI KIF5B
HBEGF SLC4A11 SERINC2 AK9 TSPAN18 LOC644794 ARHGAP23 PLCXD2 PABIR3 UBC CDC37 PPP1R26-AS1 ZNF319 C9orf78 ZC3H12C SOX13 FEZ1 EXOC6B TES RASIP1 B3GNT7 FAM43A DDX52 EIF5B LINC01000
MED21 SPTLC1 HAS3 UBXN2A MAP3K11 CAPRIN2 PPM1G FRMD8 SH3BP1 DYSF AGO2 FLNB ARTN TNS4 TEAD4 TP53TG5 CMTR2 ANGEL1 ETS1 ANO7 STRIP2 NCBP1 CLMB C1QTNF6 UBALD1
ITGA2 TNFRSF25 ATG2A LOC100128653 ATAD2B FOXO1 PGF PLEKHG3 MTPAP EEF2KMT DUSP10 ROBO3 ZNF408 RELA SLC37A2 TMCC3 REXO4 SAMD9 SEC16A DAGLA LRCH4 ADAM8 SYTL4 CYSRT1 LOC100505564
PRICKLE4 CARNMT1 FLNB-AS1 INTS13 ITPRIPL2 WASF2 SCARF1 USP7 FAM167A CDK12 NBEAL2 GSDMA OAS3 NAA50 NEURL1 GPR153 MAP4K2 DDI2 CCDC120 ISY1-RAB43 RIN1 ST14 SDCBP2 PRR29 TPRA1
TNRC18 FER1L4 CARD6 SP140L RPS6KA2 ERLIN2 NOL4L TRERF1 AGPAT2 POLM LOC100132240 CACNB1 TFG GCN1 IDS ZDHHC8 SIDT1 RPS6KA4 RHPN1-AS1 TMEM87B AUNIP LOC728024 KIAA1217 TRIM14 CDC42EP1
SLC12A9 DGKZ ASB6 LMO7 RHPN1 SLC9A1 TMC7 CAV2 HIVEP2 U2SURP JOSD1 DTX4 ITCH LOC100130547 APOBEC3F PBDC1 NOLC1 FERMT1 MAP4K3 GTF2F1 NFKBIZ MASTL ZDHHC5 ANKRD65 EGFL7
CUL2 ZMIZ2 C9orf163 BAG3 CAPN1 STK38L VANGL2 UPP1 FKBP1A DIS3 PTAFR LTB SLC45A3 JUP CAMSAP1 BAK1 ZNF853 TRMT2B IL4R PPP1R26 CTSB ANKRD36C SOX15 MIR1181 YWHAH
ITGA6 CARD10 ARAP1-AS2 PRRC2C DPP9 PITPNB PRKAR1B PKN1 DNAJC2 SERPINF2 SLC25A22 BRCA2 TRIM56 COL17A1 DGKH IFRD1 NKD2 DAB2IP SHB LCOR STEAP1 NOS3 ZBTB43 BCL9L PCNX3
ARPC5L PARP12 RAG1 NLRP1 NAT10 SLFN5 RCE1 EFHD2 STXBP2 PMM2 KLC2 FUT8-AS1 APLP2 TNRC6B CAP1 DDX21 CENPO ARPC2 INTS1 TRIM25 NEMF MXD1 TRIM8 HELZ2 SLC27A4
MSMP LCK CASP8 CBLL1 ATG9B NAF1 LOC100506606 IRAK2 SRRM1 ARHGAP27 BLCAP KNOP1 OSBPL2 GTF2E1 C1orf74 SLC25A25 PLCH2 ORAI1 GRB7 MYORG GCOM1 PLB1 ZNF500 INAVA STN1
STAP2 AGPAT5 HAPSTR1 INPP1 RAPGEF5 GET4 LINC00342 UPK2 ESRRA TMEM39B NNAT ARHGAP32 TRIM44 ZNF800 SIRPB2 DCUN1D3 ALG1 EHD4 MROH6 PARD3 IFT54 ISG20L2 FHL3 ATOSB PCDH12
PRKD2 EPPK1 ST7 SAV1 ABTB2 LRFN4 CELF1 SPICE1 MET HIVEP1 ABCC10 SMKR1 RNF149 TBC1D8 TMEM184B PODXL MAFK KLF16 MYH9 SUN1 USP20 PTPN12 STOM SIPA1L3 SMURF1
DHX8 SIPA1L1 SET PRKCH FBLIM1 OTUB1 SHANK3 ATP2C2 CADPS2 DIPK1B ARAP1 FAM120A PHLDB3 WRNIP1 GMPS ZGPAT MICALL1 YME1L1 APOBEC3B CHRNA10 NCOR2 POLR1F HCLS1 VIPR1 LOC100131132
AQP1 RAB7A ABCG2 TGFA GRIN1 WDR5 SLK MAP4K4 SPOUT1 LPAR5 ANKRD10-IT1 CSNK1E SLC35C1 ANKS6 TFAP4 ADAM15 ACD LOC100506411 SPTBN1 MOB3C DNAAF19 VCP DENND2C GFM1 NOC4L
KRAS ST7-AS1 FCHO1 ARHGAP27P1 PLSCR1 ITPRID2 PDPR DNAJC5 MAP1S PIERCE1 RN7SL1 CCDC86 SLC7A5 IFIT2 MICAL2 SELENOI FAR2 ARCN1 NMRK1 UCHL3 TP53I11 BRD4 GPR75 PNP RRP1
PLK3 CCDC181 SNORA59A RHBDF2 TIAM1 IWS1 LOC728730 CEACAM1 CAPRIN1 TNFAIP3 HIC1 CALHM2 LOC100505870 ULBP2 CENPP STK10 PPP1R18 TOMM34 KDM2A DENND6B ISY1 PUS7 VASP CAV1 LAD1
STIP1 IL10RB FAM110A CD83 MIR3653 TRPM2 OSBPL5 IKBKE CDK9 ANO1 PLAUR PXN ETNK1 TMA16 DLG5 ARHGAP21 GPN2 C2CD5 ANTXR2 SH2D3A CDK17 SNORD125 DPAGT1 MTSS1 ZNF296
BAIAP2L1 E2F4 DUSP5 DNAAF5 MSN ZBTB2 OAS2 FBXW4P1 SNAPC2 ZC3H3 HSPG2 CYP2S1 MAOA LAMC2 STK24 RBM25 RASSF8 HNRNPUL2 GDPD5 NOL8 SVIL ASXL2 LRP10 CASP4 GARIN1A
ETV3 MYH15 LTB4R GSPT1 ANKRD19P MIR4315-1 ESPN PIK3CB NOTCH1 LRRC8E XAB2 PEDS1 GREB1L LRRC8C CMTM3 RICTOR ZC3HAV1 STX6 PPP1R13L ATR MSX1 RGP1 STARD3 TM7SF3 LCP1
GTPBP1 AQP3 CHMP4B ZBTB11-AS1 HNRNPUL2-BSCL2 SLC37A1 CIZ1 MT-ATP8 PLXNA2 LPXN ACP6 ANP32B ELOA FAR1 IGF2BP3 SMG1P3 KLHDC10 TMEM25 VTI1A BCAT1 RC3H2 SEMA3A LRP5L NCF2 MIEF1
RAB3D PHLDA2 MT-ATP6 FOXO3 FAM86HP VCL OTUB2 CLDN12 PHEX RAC2 ISG15 LUZP1 SMG1 MICALL2 SLC49A4 LATS1 PGAP2 STK25 FBXL8 SDCCAG8 WWP1 ELL CPTP SEMA4D ENTR1
MAFF PEAR1 EIF3B ZC3H8 TMEM132A NPIPB5 LAPTM5 HK2 CCDC69 EHBP1L1 EI24 RND1 MANSC1 MGC27345 HMOX2 PARP9 PLAU SCUBE3 COG5 GNA15 ZNF526 APOBEC3A CGAS GPRC5B SVIP
PPID LOC100506499 FAM86JP SP110 ST7-OT3 DTX3L PJA1 CAPZA2 FUT8 SLC2A9 UEVLD CFAP20DC CNKSR1 TMEM51-AS1

Low expression (877):
ANKRD37 NACA2 H3-5 RNF115 CEP44 GRIN2C C9orf72 DAPK2 PRKAG1 UFSP2 NDUFA2 NDUFA6-DT RAD17 LOC145837 PDE8B ASB8 FBXO8 SCRN2 SLC39A5 ATP5MC2 BGLAP SNX22 KCTD2 BLOC1S1-RDH5 GPAT4
PPIB SLC35A1 RIBC1 BLOC1S1 MRPL54 HCFC1R1 CAAP1 VCF2 RPS27L MED7 IFT74 ATP5PD TMEM81 TRAPPC11 SAP30 EGLN1 FPGT-TNNI3K ARL6IP4 PFDN5 ZNF2 ADI1 SCIMP GOLM2 PCBP2 LOC401010
NUDT12 CELF6 SELENOK TXNDC15 COX7C RNF41 UXT CISD2 NEK1 ARMC7 DMAC1 DNAJC17 LOC100507217 KGD4 RPL15 PPP1R27 FNTA EML5 EIF1B COLQ CCDC175 RAB33B CATSPERD WDPCP PWWP2A
VDAC3 UQCRQ DHFR2 LINC00652 BBIP1 IKBKB KASH5 CXXC5 AP3S1 TM2D3 MMAA RPS27 LINC01144 DNAJC19 NPR1 PET117 ZNF18 UNK ZNF565 MIR3917 DCTN6 EXOC4 RRAGA WASHC2A HAX1
HPF1 FOXN3 ZNF184 HERC2P10 TSFM PLPP1 SNX25 COMMD4 GOLGA2P7 LOC390806 LINC00938 LOC642236 HGSNAT SUMO2 CD4 UXT-AS1 TAF9 SMIM26 MTMR7 UBE2V2 ZNF225 PDZK1 C10orf88 HAGH IGIP
FAM114A2 RPL38 NDUFA6 CRELD1 RPS9 RPL35A PMVK GOLGA7 LEPROTL1 TM2D2 AMPD1 CCDC30 GAS5-AS1 SNRPE TEN1 UQCR11 MDP1 METTL25 ZMAT5 ZNF132 PRIMPOL MRPL24 NKIRAS1 DKFZP586I1420 NUDCD2
SARNP COMMD10 GALK1 ARB2A LYG2 RBBP9 LOC645513 SLC51A DET1 PPP2CB SKIC8 LARS1 HAUS6 LOC642423 ATP5MJ RPS17 GIN1 KIZ ANAPC11 LCORL AGA NT5C1B-RDH14 PSMA2 CYCS COLEC11
RGS11 GABARAP TMEM68 PDE6G IFI27L1 ATP23 KAT14 RPS6 NDUFA13 SMIM19 RBM3 NDUFB1 TMEM106C CGGBP1 RDH14 MTMR10 TEX22 DENND4C BNIP3L LOC100506379 LHPP FPGT ODAD4 MDH1 ZNF41
GLB1L UBXN8 PIPSL HSP90AA4P NACA4P LOC124685 TARBP2 COG2 TMEM256 SLC9B1 RNF170 NAA38 COMMD1 THOC6 SYCE2 DRC12 ATXN10 LOC440300 GLIPR1L1 ELMOD2 MED11 ZCRB1 PDIA3P1 PCM1 LOC100270804
SNAPC3 UBXN6 POTEKP MIR616 OCIAD1 TSPOAP1-AS1 GFM2 NDUFC1 ZNF182 GLI1 CCDC25 ALDH6A1 SEL1L R3HCC1 STXBP4 RPL34 CNOT7 NSMCE3 INTS10 TMEM183BP CHRD THAP1 PPIA HMGB2 SAXO6
BBOF1 TLCD4-RWDD3 COX7A2 METTL4 DPY19L1P1 HINT1 DNAJC14 C5orf24 YTHDF3 THAP2 CIMIP7 CZIB ATP6AP2 PTPRN SYCP3 MED14 RMDN3 E2F6 AP3S2 FRG1 LRP2BP ENTPD3-AS1 KLHL9 MIR1279 ZNF546
NODAL HSP90B3P ABCC11 CD160 ELP3 ATPAF1 LOC401320 PCLAF IQCN PLEKHO1 LANCL1 C2orf76 RDH5 PMF1-BGLAP PPP5D1P MYNN SNORD4B ZNF230 NCBP2 AASDH GNPTG TBC1D15 THAP6 ZC3H10 CABP7
FAAP24 FXR1 NLRC4 WBP1 CEP120 KCNIP4 TBR1 SLC26A4 CCNG1 FUNDC2 SARAF CTSK YBEY NTPCR RPS14 TMEM161B-DT STMP1 LINC01560 FN3KRP SNX2 LRRC23 TMEM254-AS1 RAB40B MCRS1 C2orf42
ZNF674 ATP6V1B2 PSMA4 ASPRV1 SAP30L LOC256880 SNX5 SLX4IP RNF122 UBQLN2 RPL37A CDC37L1 CDKL3 BBS9 RPS23 HEXD OSGEPL1 FBXL5 CPSF4L DNASE1L2 MDS2 THUMPD3 SMIM20 UBL7 TAPT1-AS1
AURKC ID2 LRRC37BP1 ARLN C1D STX8 MTFR1L PITPNA-AS1 LOC646471 MORF4L1 MORN2 NUP85 CDPF1 RSPO1 DRC3 RFNG HSD17B4 SPIDR KIAA1143 SECISBP2L GTF2H2C DTWD2 ENDOV TEN1-CDK3 H2AZ2
FECH GXYLT1 ALG14 DBIL5P PAFAH2 KLHL41 MYL6B PMF1 SSR2 TM2D1 SNHG8 SLC4A5 POLB ZC3H14 TSEN15 APPBP2 TBCCD1 CDADC1 FAM156A H2AZ1 HNRNPCL1 MINPP1 OGFOD3 DISP1 VPS37A
SEPTIN7P2 NDUFB11 OGG1 IFT80 GSTA4 OXSM PJA2 RASGRP4 UBXN2B RPS20 PPIP5K2 PET100 PEX6 STAC3 MOB3B MIR4742 DMXL1 RRAGB CLCN3 ACADSB FUNDC1 PFKFB1 B9D2 TEF MIR4647
OVOL3 ZNF280D METTL14 COQ3 RAB5B ANKRD13C MLLT3 SLC25A4 NSUN3 VPS45 LOH12CR2 SETD9 CIDECP1 U2AF1L4 GSTM1 UBE3A BCDIN3D-AS1 MTG1 CSNK1G3 BPNT2 ZFYVE19 EFCAB7 NUSAP1 ABHD12 LOC649330
BABAM2-AS1 ABRAXAS1 ANAPC15 ING2 NSL1 JADE1 EIF4A2 DZANK1 TPRKB CHPT1 CCDC163 GNRH1 MIR1291 GGH LYSMD3 GLT8D1 ITGA7 MYG1 CLN3 VPS8 LTAP1 MYBPC2 UMAD1 MRPL33 RNF187
DPH6 VPS41 TIMM17A SLC25A53 MAGI2 LOC100507670 NDUFS4 MORF4L2-AS1 KCNE2 TMEM184C ASTN2 DNAAF1 TMEM167A MRPL28 TRIM52-AS1 PIGK NABP2 VPS33B NUDT18 CENPQ RWDD4 EIPR1 RPS2 MPND KRABD2
SERF2 ZSCAN16-AS1 LAMTOR3 PBK IER3IP1 RAB21 SMDT1 PPOX NBAS IREB2 FSCN2 ING4 ADAM32 NACA UBL3 MAP2K5 TRIM23 PA2G4P4 LUC7L ATG4C AGGF1 SNHG32 MBD5 EID1 CBX8
KIAA1328 TRA2B DUSP16 COQ7 C18orf32 SNHG19 M1AP PSIP1 SFMBT1 EXOSC9 HDAC6 MPHOSPH9 CDKN2AIP MCMDC2 ZNF235 RAMAC RPL32 CAMK2A RWDD3 TTC33 CDKN2C ZMYND10 NFYB ITGAE LRRC28
SLC30A9 BRICD5 LOC401052 BIRC5 ARPIN-AP3S2 CORIN XPOT MKKS HIGD2A NUDT9 MRPL47 IFT140 ZNRF2 MIR1248 FBXL9P TTC3P1 LOC100287015 STOX1 LOC100506713 RPLP1 ZFAND6 RPL22 FLCN TNKS CAMTA1
ZNF232 MRPS18C EIF1B-AS1 C15orf40 RCCD1 IMMP1L SNX16 SRA1 ZNF554 CORT CATIP GON7 GTF2A2 SNAPIN UQCC2 CMC1 MIR4695 SLC25A42 ANKRD16 MCPH1 GNG7 PCMTD1 ZBTB14 MATK UQCRB
RPL13AP5 FOXP3 CFAP97 RNPC3 NTN1 DRC1 PBX3 SNORD38A RBX1 KDM4C MFAP3 ACTR10 BBS4 SNUPN KIF28P USP50 DDX59 CIAO2A RXYLT1 RANBP6 NUS1 ZNG1A NDUFAF5 GABPB1 SNHG29
COX7A2L PDCL3 PEX39 COX14 MINAR1 RPL31 FAM227B NDUFS5 HDDC2 BEST1 SERF2-C15ORF63 ZDHHC17 MIR1282 FLYWCH2 LOC113230 FBXW8 METTL23 ELOB RPAIN TSNAX SNRPB2 MIR497HG TCAIM VRK3 IL17RB
CCPG1 WASHC3 OSTC DRC9 SSR4P1 SEC62 MAGED2 VKORC1 ETV2 METTL6 UBR7 EIF4B RPL22L1 ABCG5 TSLIG3B PSTK EPB41L4A-AS1 SDHAP1 PEX2 LOC407835 BCDIN3D DNAJC24 GMCL1 C6orf62 ZNF740
SPCS1 KIAA0232 KIDINS220 FAABTP CCT2 ARNT LRTOMT HOOK3 C1QTNF3 GINS1 NSF PSPN RIC1 LOC284023 ULK4 AZI2 CATSPERG LARGE1 UBE2B ATP6V1E2 OS9 ATG10 TMEM18 ALAD MIR1244-1
IRX5 CHMP7 SNORD50A SPG11 LRRC37A3 PEMT NAP1L1 COA5 CBR4 CRNKL1 CACNB2 AAAS DAZAP2 DCTN4 LIN52 IKZF4 SLC25A3 TTI2 LAMTOR5 BEND3P3 TRNAU1AP BRD8 ATP5ME OAZ2 NDFIP1
ZBED8 TCEANC RPS27A AK3 ZKSCAN4 WDR48 HSPA9 TMCO1 C19orf73 GTF2E2 ATP5F1B ATP5F1EP2 ETFBKMT SPAG7 RABL2B MPI COX6A1 MIR632 SPCS3 SUPT4H1 GPD1 CNPY2 WDR53 RPS7 SLX1A-SULT1A3
RFC4 DCXR GNPTAB COMMD8 ZSCAN2 PIN4P1 CRNDE ACO2 B3GNT1 RAB28 CCNH TAF9B ACP1 ITFG1 LOC100508329 NUF2 NOTUM ATP6V1C2 P4HB C2orf72 ZFR2 KATNBL1P6 PRPH ARSB TRIM69
ATF1 YWHAQ IDI2 MPPE1 TADA1 COPS4 SNHG10 ECI1 LYSET RSL24D1 BACC1 ENSA TOP2B CCDC167 PPHLN1 SMAD4 GSTM2 NDUFB5 GUSBP2 LOC100506551 STAB1 NEIL3 TMC3 ZNF233 GNPDA2
PSMB4 ADSS1 ZNF133 HSD17B10 ZNF81 SMIM7 B9D1 BLOC1S6 EIF1 ZNF566 SPPL2A FOXN3-AS1 SEPSECS-DT RPS26 CCDC171 RAB2A ZCWPW2 ZCCHC4 SPHAR C15orf61 MIR4737 TMEM91 FLOT1 RAG2 SLC25A17
COPZ1 IARS2 RCN2 POLR3F BANP GATM TRAK2 SRP68 MTAP COX7B ERBIN NRDE2 CELF3 SRP14 LOC401068 ZFAT-AS1 H3-3B PPP3CC SNX1 EBLN3P POMZP3 ACAD10 IQCH-AS1 FAM229A DTWD1
COMMD3 CASP3 SLC30A5 NRL MIR611 WRN SCPEP1 SELENOF DUT NAPB RPSA DELE1 AP4E1 NARF-IT1 RUMY4 GPBP1 ZNF771 ZNF17 DPM3 LAMTOR2 MICOS13 COXFA4 GPKOW BCKDHA RING1
LOC389247 GALNT7
